Organism: Rattus norvegicus
Source: miEAA, miRWalk GO mature

microRNAs (3):
rno-miR-27b-3p, rno-miR-27a-3p, rno-miR-34a-5p

microRNA set: GO0060038 cardiac muscle cell proliferation
